GO term: positive regulation of fatty acid oxidation
Species: Xenopus tropicalis
Database: Gene Ontology annotations
Description: Any process that activates or increases the frequency, rate or extent of fatty acid oxidation.
Identifier: GO:0046321
Synonyms: up regulation of fatty acid oxidation; up-regulation of fatty acid oxidation; upregulation of fatty acid oxidation
Parent terms: is a positive regulation of fatty acid metabolic process; is a regulation of fatty acid oxidation
Regulates: positively regulates fatty acid oxidation
Aspect: biological process
Evidence codes: ISS sequence or structural similarity

Genes annotated directly (1):
- klhl25 (kelch like family member 25): acts upstream of or within, ISS
